Organism: Homo sapiens
Source: Probes & Drugs

Targets (6):
- ALDH1A1 (aldehyde dehydrogenase 1 family member A1): biochemical pActivity 6.1; cellular pActivity 5.92
- AMPC: biochemical pActivity 4.05
- HSD17B10 (hydroxysteroid 17-beta dehydrogenase 10): biochemical pActivity 4.6
- HTT (huntingtin): biochemical pActivity 4.95
- TGR: biochemical pActivity 4.1
- USP2 (ubiquitin specific peptidase 2): biochemical pActivity 4.55

Compound: WAY-331246
